Hyperphosphatemic Familial Tumoral Calcinosis 1
Homo sapiens, Rat Genome Database disease ontology annotations

Identifier: DOID:9007992
Synonyms: HFTC1
Parent terms: is a hyperphosphatemic familial tumoral calcinosis
Evidence codes: IAGP association of genotype and phenotype

Genes annotated directly (3):
- FGF23 (fibroblast growth factor 23): IAGP from ClinVar PMID:25741868
- GALNT3 (polypeptide N-acetylgalactosaminyltransferase 3): IAGP from ClinVar; IAGP from OMIM; IAGP from ClinVar PMID:15133511; 4 more
- KL (klotho): IAGP from ClinVar
